PD228014
Homo sapiens, Probes & Drugs

Targets (13):
- RORC (RAR related orphan receptor C): biochemical pActivity 4.92
- CYP3A4 (cytochrome P450 family 3 subfamily A member 4): biochemical pActivity 5.3
- CYP2C9 (cytochrome P450 family 2 subfamily C member 9): biochemical pActivity 5.25
- FBXO3 (F-box protein 3): biochemical pActivity 5.4
- FFP: biochemical pActivity 4.4
- ALDH1A1 (aldehyde dehydrogenase 1 family member A1): biochemical pActivity 4.55
- CYP2C19 (cytochrome P450 family 2 subfamily C member 19): biochemical pActivity 4.9
- KDM4E (lysine demethylase 4E): biochemical pActivity 4.55
- MAPT (microtubule associated protein tau): biochemical pActivity 4.7
- HPGD (15-hydroxyprostaglandin dehydrogenase): biochemical pActivity 4.55
- MEN1 (menin 1): biochemical pActivity 4.55
- KMT2A (lysine methyltransferase 2A): biochemical pActivity 4.55
- CYP1A2 (cytochrome P450 family 1 subfamily A member 2): biochemical pActivity 4.8
